# ciliary inversin compartment

Organism: Sus scrofa
Source: Gene Ontology annotations
Aspect: cellular component
Evidence codes: IEA electronic annotation

Proximal part of the ciliary shaft to which the inversin protein (also called Inv) specifically localizes. The inversin compartment appears to have a different protein composition than the rest of the cilium, although there is no structure that separates it form the distal part of the cilium.

Genes annotated directly (2):
- NPHP3 (nephrocystin 3): located in, IEA
- NEK8 (NIMA related kinase 8): located in, IEA

Identifier: GO:0097543
Synonyms: cilial inversin compartment; cilium inversin compartment; flagellar inversin compartment; flagellum inversin compartment; Inv compartment of the cilium
Parent terms: is a cellular anatomical structure; part of cilium
